ZNF260 (Homo sapiens): relations recorded in curated interaction databases

ZNF260 interacts with DDR2 (IntAct/BioGRID) [PMID 35384245]; EN1 (IntAct/BioGRID) [PMID 35140242]; GCM1 (IntAct/BioGRID) [PMID 35140242]; HNF1B (IntAct/BioGRID) [PMID 35140242]; KRTAP10-7 (IntAct/BioGRID) [PMID 32296183]; LTBP2 (BioGRID) [PMID 33961781]; NDEL1 (IntAct/BioGRID) [PMID 25416956]; NELL1 (IntAct/BioGRID) [PMID 28514442, 33961781]; NHLH1 (IntAct/BioGRID) [PMID 35140242]; NOTCH2 (BioGRID) [PMID 33961781]; RNF4 (BioGRID) [PMID 29180619]; TLX1 (IntAct/BioGRID) [PMID 35140242]; YTHDC1 (BioGRID) [PMID 34048709]; ZNF648 (IntAct/BioGRID) [PMID 32296183].